Gene list: axon
Species: Homo sapiens
Database: Harmonizome dataset COMPARTMENTS Curated Protein Localization Evidence Scores
Description: The long process of a neuron that conducts nerve impulses, usually away from the cell body to the terminals and varicosities, which are sites of storage and release of neurotransmitter. (Gene Ontology, GO_0030424)
Set type: cellular component
Association: protein-cellular component associations by integrating evidence from manual literature curation
Measurement: association by literature curation

Genes (270):
TPGS1 LRRTM1 SEMA6A HTT ACADM SLC6A3 NEFH NEFL NEFM HEPACAM SNAP25 LRRK2 CNTN4 SNCA DST CCSAP CABP4 GHRL MAPT PPT1 DLGAP2 KIF13B ATP1A3 PAK1 ROBO2
GPER1 IGHMBP2 ERMN TGFB2 PRSS12 BIN1 APP SACS CDK5 CTNNA2 SPOCK1 HDAC6 FGF13 INA NCMAP EPHB2 CDK5R1 DSCAM DAB2IP SCN2A GRM7 SIRT2 CNTNAP2 ZFYVE27 NF1
RNF6 DTNBP1 NFIB GRIK3 AAK1 PTPRO MME PARD3 SRCIN1 CRHBP RAB5A ATCAY DOCK7 CALB1 EPHA4 FKBP4 ZPR1 PACSIN1 GPM6A ADGRL1 IQGAP1 SLC38A7 PINK1 CCK MYOC
STAT1 KCNAB2 SCN8A GRIN1 DLG4 COBL PSEN1 KCNQ2 SCN1B CNTN2 KCNA2 NRCAM KCNQ3 GHRH ANK3 NRP1 DIXDC1 KCNA1 PSEN2 UHMK1 ACHE RAB3A NFASC DVL1 MTMR2
FZD3 EPB41L3 SPTBN4 UNC13B CNTNAP1 TBC1D24 CAD LDLRAP1 SPTBN1 NRXN1 DRD2 UCN3 GRIA1 GABRA2 SEPTIN5 BACE1 ALDOC DICER1 CADM2 CADM1 SYDE1 UNC13A VPS16 HOMER1 KATNB1
OPRD1 NRTN DDC AP3D1 TNK2 GOT1 CLDN5 TNFRSF1B TNFRSF1A PTPRN2 MAG SCN10A CALCA HCN1 HCN4 NPFF MYH14 MYO6 SEMA3A PRKCZ ILK L1CAM MYH10 RAB11B RAB11A
ROBO1 ROBO3 SLC1A2 CDH1 UCN TANC1 SLC6A1 LMTK1 SEPTIN6 NTRK1 HTR3A NTRK2 CPNE6 FEZ1 PTPRK PTK2B KCNC4 SLC9A6 GABRG2 CDH8 PALM PDE2A CAMK2D SLC32A1 TAC1
EEA1 SCN11A MBP TNFRSF21 DRD4 ADORA1 MAP3K12 RGS10 LPAR3 CANX MACO1 CHRFAM7A KCNC3 AURKA LRRC4B APC CCN3 ITGA2 P2RX4 P2RX2 ADCY10 ADCY9 NDEL1 BOC CNGB1
FKBP15 ADRA2C SLC17A7 SLC18A2 DAG1 PFN2 DCC SCN1A P2RX3 SNCB SNCG PRPH CHRNA7 MYCBP2 NECTIN1 TH NRP2 GLUL PTCH1 DLG2 TGFB1 SPHK1 GAP43 LUZP6 ADCYAP1
CHRNA10 GAD2 EPHB1 ANK1 CYP17A1 PVALB DPYSL2 MYO1D NMU TRPV2 CA2 KATNA1 BSN ALCAM KCNIP3 CRH DTNA TPX2 OXT GRM3 GRM2 DLG1 MAPK8IP3 MAPK8IP1 NCAM2
CHAT AQP1 KCNJ11 CHRM1 CHRM3 ACTB ATP6V0D1 GRIK4 GRIK5 GRM4 NCS1 RHOA MAF1 OPHN1 IRX3 NRG1 UCHL1 NTNG2 ADAM21 SHTN1
